Organism: Homo sapiens
Source: Harmonizome dataset GWASdb SNP-Phenotype Associations
Set type: phenotype
Association: gene-phenotype associations by manual GWAS curation
Measurement: genetic association by data aggregation from genome-wide association and other genetic association studies

Genes (1820):
LPA, CASR, LIPA, ICAM1, CETP, NAT8, ZFPM2, PRKN, ICAM5, PLG, CSTA, HPR, APOC1, IGF2R, ABO, ABCG8, MIX23, APOE, CYP24A1, MRPL4, SLC22A2, SYTL3, SYNE1, CFH, APOB,
FAM162A, KCNQ1, DGKD, LPAL2, AGXT2, DDAH1, GCKR, CARS1, TCF7L2, PPM1E, PLPP3, PARP9, KPNA1, TIAM2, ARID1B, ZC3HC1, PHACTR1, ATXN2, SLC22A3, ALDH2, PACRG, LIPC, SH2B3, WDR5B, RYR3,
ICAM3, TOMM40, CTNNA3, PSMA4, PLA2G3, PDE4A, HECTD4, NOX3, RGS17, TPD52, AGPAT4, CR1L, CELSR2, EZR, DNAJC21, TULP4, ABI2, CCL28, PIGQ, ZDHHC14, NVL, PLA2G4A, S1PR2, ZC3H3, WDR81,
BNC2, COL4A2, ADAMTS7, VEPH1, GRM8, BRAP, IGSF5, LINC02915, ICA1, TCF21, DNAJC6, SERPINE1, LRPAP1, WDFY4, NT5C2, CSK, BTN2A1, SLCO5A1, MAST4, CADPS, MYO5A, FADS3, RAD50, LDLR, CDKAL1,
MIR22HG, FAM222B, CD109, NRG1, NALF1, GTF2E2, DNM2, LPL, PCSK2, C11orf40, SHLD1, CASC15, COMMD10, ANKRD6, SLC44A3, PRTFDC1, CNTN1, FADS1, SERPINF2, MAP3K4, PSMB4, DNAH5, JPH3, RNF43, RGS14,
PYGB, SHB, DAP, RNF157, CYP2B7P, CUL9, ADGRL2, AAK1, KIF13B, TUBA3C, OSGIN1, TMEM258, PID1, SORCS1, NUP98, ISM1, MYRF, VOPP1, CFAP299, RELN, EYS, PRKCE, OPCML, CCDC178, ZNF213,
CCT2, USP47, NCOR2, SYT6, SLCO3A1, HHIPL1, SOX5, FADS2, NAB1, MRAS, SORCS2, ADD2, LOC343052, TRDMT1, TRIM6, PLXNA4, HMGCR, LINC00305, FEZ2, CHRNA3, EPHA6, KCTD16, CR1, ENOX1, CSMD1,
MACROD2, TTC27, FDFT1, TRAPPC9, LOC100506403, RALA, LRRIQ3, PTPRD, FLVCR2, GLT1D1, FTCD, USP13, UTP20, SLC39A1, OFCC1, RASSF6, SLC24A2, TMEM92, PRP4K, PKIB, ERGIC1, THSD4, RPH3AL, PTK2B, SIK3,
DCHS2, IL1RAP, CNTN5, YIPF5, USP24, IRF6, MIA3, CNNM2, SMG6, GATAD2B, GALNT2, CRIM1, WDR12, SLC9A9, NELL1, COL13A1, C19orf38, KCNH5, CTNND2, CD44, CACNA2D3, LARGE2, ROBO2, RNF152, FER1L6,
FAM187B, RAVER1, ITGA11, TCF25, SLC13A5, NRXN1, ALCAM, TMEM14A, DOCK7, BCKDHB, ZNF415, CEP128, TNFRSF11A, CXXC5, ZNF599, PCSK9, ATXN1, ZNF385D, CPEB3, DICER1-AS1, NAA25, SGCZ, EGFLAM, TUBGCP3, CST2,
CXCL12, UTP25, LTBP2, ZNF676, VTI1A, CSMD2, SYNE3, PTPRN2, FAM13A, ADAM12, NOVA2, DSCAM, ITGB1, KCNQ5, MAGI2, BRIX1, STAB2, DAPK1, FHIT, MOXD1, NME8, GPC6, MPRIP, MYL2, KDSR,
FLT1, FTO, ANKRD60, GRHL1, NFIB, KDM4C, SLC22A1, CPLX2, NCK2, NAV2, TRPM1, IMMP2L, EPHA8, EPHX1, SMARCA4, PAK5, CERT1, AARS2, QRFPR, ABCA5, SEPTIN9, AGBL1, IVD, ARHGAP10, COL23A1,
TRIM42, COG5, DIRC3, PTPRB, GOLGA5, ASXL3, GPM6A, ZFC3H1, KCNH8, CDKN2B-AS1, GFRA2, CARM1, ABCA1, KCNJ11, ZPR1, UHRF1, SPTBN1, MAST2, GLIS3, ABTB2, PTPN9, SDC2, NPY, BBC3, P3H2,
UBE2Q2P1, ARHGEF3, ENDOD1, NTM, STK32B, BCAP29, TPTE2, LZTR1, TAF4, ANKS1A, TSPAN9, DIDO1, RELA, SPTBN4, RAD1, UBE2Z, CDC37, ALDH1L1, SBF1, NUTF2, IGF2BP2, PPARGC1A, ITPK1, SBF2, ABCG2,
NUP210, TSBP1, FUT7, ACSS1, ARVCF, TFF1, EMC8, TTC23L, MARCHF10, TRIM37, IRF5, ULK4, CLEC16A, MCCC2, IL33R, JAZF1, ILF3, CSMD3, TBX5, EIF2AK1, ADTRP, MTHFR, GRID2, SMOC2, SPTBN5,
PML, CAMK1D, ITPKC, PNPLA3, ABCC1, SMG8, ADAMTS9-AS2, LAMA3, ITPR3, LINC00240, MPO, GPSM3, JCAD, BLK, ZNF204P, WNK2, SLC17A4, ATP2B1, CP, TTC7A, ERBB4, CUX2, CDH13, ACAD10, PCSK5,
ZNF536, FCGR2A, PEBP4, FBN2, SLC7A8, ASAP2, KCTD10, CYP17A1, PCNX2, CARMIL1, LY6G6F, BMAL1, SLC25A45, FRRS1L, ASIC2, AKAP13, MAPKAP1, SRRM4, SNX29, ABCG5, TTC39B, ZSCAN31, ERC2, SYDE2, PTPN11,
BTN3A3, HS3ST2, C2, CAMTA1, EPB41L4B, SKIC2, MSRA, DAB1, BCL10, SVEP1, KIF12, HNF4A, PPARD, KIF26B, HCG18, ZNF165, CABCOCO1, THADA, ARL15, SCAND3, BIN1, ACO1, TYK2, SORBS2, SLCO1B1,
PLEKHA7, FOXP1, GRIN2A, ARHGAP24, SLC12A9, LOC554223, NFATC1, OAS3, CCDC63, TRIP6, TTC41P, HLA-F-AS1, POLR3B, RBFOX1, FOXN3, FSTL4, TP73, NPAS3, PCIF1, SLC24A5, PITRM1, TRAFD1, CDH4, CNTN4, TMEM26,
BUD13, DNAH11, DLG2, ROBO1, HCG9, GPR160, PREX1, ADAMTSL1, CPNE4, LINGO2, NOTCH4, PLCD3, CACNB2, WFS1, LOC157273, IP6K3, DCC, MPPED2, ABL1, DNMT3B, CLMN, KCNN2, SUGP1, PLCG2, PSKH1,
MEGF11, PHACTR2, NDST1, BCAS1, DPEP3, CENPU, MTHFD1L, GPN1, PROCR, ADARB2, ABI3BP, KCNMA1, MAD1L1, NOTCH2, SIRPB2, NR1H3, C1orf52, IFT172, MARCHF1, RGS12, RBMS3, PDE8A, SLC17A3, COL11A2, ZNF512,
CFAP77, CDKN2B, SEMA5A, MTHFS, SRRT, ST6GALNAC3, ACKR1, LHFPL3, WWOX, PRDM15, DPEP2, BTN2A2, SLC35F5, MECOM, SLC30A8, SPAG16, UGGT2, ATL1, SPATA31H1, PPARG, CA10, ZNF664-RFLNA, KLHL29, SCN2A, UNC5C,
TRIO, IRF8, PHACTR3, PTGFR, LOC646626, ALOX5, MBP, SIRPA, EPB41L2, SMAD3, LOC339975, HJV, ASB18, AR, APOA5, TMEM132D, HDAC4, HLA-DOA, PATJ, GTF3C2, COL14A1, TECRL, ADCY8, ATP5MF, ZSCAN25,
BUD31, SORCS3, NXPE1, KIAA0319, CEP162, NFATC2, DIAPH3, ASTN2, VWF, MED30, MIAT, DNAJC5B, HNF1A, DOCK9, HLA-DRA, FILIP1L, PLXNA2, NLRC5, RNF130, C1GALT1, ITIH3, LDLRAD3, IL6R, MUCL3, COL24A1,
LDB2, FNDC1, AGAP1, RPH3A, TMEM163, GALNT7, MRAP2, CHRDL1, LOC100131289, SGCD, GCOM1, NAALADL2, PECAM1, CISD2, WDR36, HAVCR2, NIBAN2, TRIM31, SNAPC4, FAM107B, DNM3, MCTP2, SPEF2, PAPSS1, GSR,
TMPRSS4, PRKAB1, PPP1R10, PKD1L2, NBEAL1, ZFHX3, PRDM16, FMN2, RNF103-CHMP3, BTD, PELI1, SLC39A13, CDKN2A, BCAT1, CLEC3A, SUSD1, ZNF655, PTCD1, GXYLT2, CRPPA, TFCP2, DLC1, ATP9A, ST8SIA3, SLC10A7,
TMEM233, TANC2, ZNF717, MLIP, SULF2, ARL3, CD40, SEZ6L, ZCCHC24, ADAM17, TNXB, ARHGAP25, PDGFD, LITAF, ZNF101, BLOC1S5-TXNDC5, NUP50, SYCP2L, PRKCA, OLFM4, LRP2, ACSL3, LTA, H2BC5, TYR,
SOCS6, LRRC28, ZNF264, CASK, RIMS2, KCNK3, SERPINI1, ARMH3, GALNT13, KCNK13, LAMC2, ADGRB3, TNIK, HAL, APOC1P1, PNPLA1, TNRC6B, CYP1B1-AS1, OPTC, CASD1, DNM1, YWHAQ, AFF3, CACNA2D4, MYO16,
NUCKS1, C10orf90, DOCK6, ST3GAL4, CASZ1, OPRM1, SPATA7, ALDH5A1, RBM47, CNGB3, NNT, POTEA, SLC28A3, NECTIN2, PTPN13, COBLL1, LRP6, CACNA2D1, FNDC4, NUMB, DTNB, CNTNAP5, WDR33, LPAR3, COL26A1,
BHMT, HLA-DQB2, SPTLC1, TLL1, VIL1, DELEC1, RAB4B, PRIM2, SMC5, RAPGEF1, LRRC55, RAI14, HIGD1C, FN1, PLD5, SEMA6D, LRP1B, FURIN, BTBD1, LOC285627, MCOLN2, SUFU, FUT9, ZFP14, ARFGEF3,
MCF2L, AKAP6, SUCLG1, PDE1C, LOC100130301, SNTG2, CAPS2, EDC4, MSI2, GLIS1, EPC1, CDH9, SLC1A1, KCNQ3, BLTP2, CYP4F2, LRP5, HLA-DOB, SLC4A1AP, IAH1, RASGRP4, CTNNA2, PROCA1, SNRPA, SHC4,
LOC100287329, ATXN3, PLEKHO2, TFPI, SF3A1, PPM1L, PXDNL, MAGI1, SPRR2B, KLHL3, BAG6, DDX60L, FGD5, CLCN3, STYK1, LOC285692, CENPQ, EMID1, EBF2, SPG7, ENTREP2, EYA4, ZNF783, GRM4, ABCB5,
IQCK, HOTTIP, RPA3, TTC9, BCAS4, TSG1, GABRA1, UBE4B, ANTXR1, DDX56, ITIH1, PSMD14, ARSB, PRKG1, ABLIM2, MLXIPL, GRM3, BABAM2, EIF2B4, PPM1G, LGI2, SNX18, PROKR2, PREP, ZNF513,
DCPS, KIF16B, NRBP1, SNX17, LHFPL6, EPHB1, GRIA4, FBXL7, PSORS1C1, SLC39A8, TPRG1, PARVG, IBTK, OR5V1, APOLTP, VGLL4, REST, ACTR1A, GPRC5B, IGF1, DNAJC13, CDK17, MEF2A, RASSF3, HADHA,
PLXDC2, PHLDB2, CHDH, STYXL2, MKLN1, FAM114A1, CARINH, TRMT9B, FANK1, ZBBX, MCF2L2, ROR2, ACTN1, HLA-DQA2, GPR158, ALK, RBP2, KAT2B, LINC01600, DDX20, TOP1, KAZN, RBBP4, ANO3, SYN3,
TRIB2, SLC26A9, SH3BP4, ELOVL5, NRXN3, UQCC2, SLC68A1, LSAMP, DCHS1, ZC3H11D, MTBP, NUMBL, IL16, SACK1B, MICA, IGF1R, EGFEM1P, BACH2, ASB2, RIMS1, GABRG3, OSBPL10, ZMAT4, LGR5, ZNF423,
SETD5, GUCY2D, SLC6A5, SORBS1, FEN1, LRRC49, STOML3, SIK2, PTN, HOMER1, RALYL, UNC5B, C6orf47, TENM2, MYEF2, CTR9, ANKRD36B, SCHIP1, LOC284395, ZNF334, RAX, DTNA, IL4R, PTPRG, ANK1,
GDNF, MMS22L, HNF4G, ST3GAL3, RDH16, TPCN2, BBX, C4orf33, MTMR2, SLC22A23, LOC100507424, GABRR1, NRDE2, TTC1, ATP8B1, ATP10D, JPH2, MMUT, EGLN2, SLC38A4, NYAP2, CNTN3, KHDC1L, KDM4B, NUP93,
CALD1, SHROOM3, TRIM9, PDK4, CLNK, MYRIP, LOC100506289, RGS7, ZBTB16, BARD1, SPMAP2L, TRIM27, CADM1, TFEB, DEF6, PPP2R2C, MINDY4, ST8SIA1, LY86, CNTNAP2, AURKC, GABBR2, HS6ST3, TEAD3, ILDR2,
ARHGEF4, GALNTL6, HEG1, C9orf72, DMGDH, NAV3, HCG27, KIAA0825, CMBL, DLK1, PLEKHG1, PLXDC1, LOC100507291, ARHGAP20, CLASP1, NLRP11, CDSN, PDE9A, SPATA17, MATN2, AMPD3, DGKI, SLC2A14, PARVA, CLVS2,
ACOT11, CD59, KIZ, GAB1, LRRC74A, TAP1, ARPP21, SCD5, ERAP1, FYN, VANGL1, SOSTDC1, SPRR2D, CELF2, TPTE2P6, INKA2, LRRC20, CACNA1I, PDGFRA, OXTR, HCG23, KPNA5, ADGRG5, TOR1A, DNER,
BMPER, SPRR1B, ITPR2, BLNK, SMYD4, TBL2, THAP10, PIGN, DLGAP1, PNKD, LINC00578, ALDH1A2, HGSNAT, C1orf21, CDH6, PPP1R18, HNRNPA3, NRXN2, HLCS, MSH5, ATP8B4, TBXAS1, PLB1, PTPRE, UBE2K,
PRICKLE2, CNRIP1, PDE11A, SRGAP3, TULP1, PTPN4, ABCC9, MAPK9, LRRC43, SAMM50, ADGRD1, STAU2, BAZ1B, SP140, LMO1, RALGPS1, CCDC60, TMEM169, DOCK2, HEATR5B, IGFBP7, SGCG, BCL2L11, STK35, PSMD11,
COL5A3, PDE10A, ADGRV1, PCCA, GPAT4, SUGCT, ZNF217, CCT5, ASRGL1, SERINC5, GRM7, PRICKLE1, XRCC5, USP6NL, LDAF1, DOK6, GPC5, CCDC6, ADAM28, DIRAS2, CORIN, MB, MTHFD1, L3MBTL4, CDH11,
ANK3, DENND1B, UST, TNNT2, C5orf34, FLOT1, KIRREL1, GRAP2, LINC01630, DENND1A, VWC2L, ARHGAP42, BMPR1B, FSTL5, MRTFA, MED27, HOOK3, DDX55, PPP1R13B, HDAC9, EBF1, TUBD1, STC1, SCGN, PARVB,
LOC100505938, TM4SF4, MTCH2, TANC1, LOC100507462, ATE1, DHX32, OAS2, ZNF385B, PHGDH, FOXK1, STK33, IGF2, LOC100507195, PIEZO1, LINC00470, SLIT1, TIMELESS, ART1, LINC00507, IFI27L1, ST8SIA4, MYO6, ZBP1, CCDC68,
CREB3L2, LOC100131347, ABCA4, AGXT, SMOC1, LRMDA, CDH2, EPDR1, TNFAIP6, LINC00343, TMC1, FAM184A, FBXO40, PAPPA2, TOR1B, CTNNAL1, THAP2, DCUN1D2, ATF6B, METTL15, SFMBT1, DYNLT5, GADL1, KLHDC7A, GBE1,
TMEM245, E2F1, LRCH1, CARD10, TMOD1, LARP6, FGD6, BNC1, HACD4, RBM18, WDR49, SH2D4A, DOCK1, ANLN, CMAHP, CNTN6, FAM149A, CLEC4A, ELP1, NCOA5, KDM1B, SMYD3, UBASH3A, MIOS, PCGEM1,
PHRF1, FARP2, BCAN, KLC1, CORO7, RPA1, MAB21L4, FNDC3B, LOC100288974, TCTN3, AKNA, MEIS2, TEX36, CBFA2T2, KCNN3, TMEM8B, CMIP, C8orf34, DCAF5, LCT, ZNF580, CWC27, LAMP1, ALDH9A1, PIK3R6,
COL1A2, MEOX2, FGFR1, SLC6A6, AUTS2, KLHDC10, CABS1, EIPR1, POU4F3, SYT14, GARNL3, EPB41L4A, GYPA, DSCAML1, LOC100129636, CASP9, IL33, HCG26, GPLD1, CMC1, XRN2, EVA1C, HAND2-AS1, LINC00558, TRIM40,
PDIA3, DPP4, STAT5B, BID, KLHL8, TP53BP1, SORL1, MCTP1, ADARB1, STX8, TUSC3, DDX39B, ABRACL, NFKBIL1, TMPRSS6, BRINP3, DHRS12, RSRP1, AKR1C8, TRPM3, DCST1, GPHN, ERN1, PGBD1, GNAL,
NOS3, NQO1, AFF1, PLEKHM3, ADAMTSL3, PIP4K2A, TIMP2, EDNRA, CACNA1C, PDE6C, LRRK2, PSMB9, CPNE5, MICAL2, WDFY2, ZNF311, ESR1, TM6SF1, FLNB, CEP112, MAGI3, CCDC186, HFE, RFX2, NRG4,
ANKRD42, MMP20, TGFB3, SEMA3A, MIR99AHG, INS-IGF2, SLC8A3, MYO1D, PVT1, SACK1F, TMEM71, LOC643339, SMPD1, ADAMTS3, CATSPER2, WDR76, TGM7, GLI3, MEF2C, PLAUR, WDR7, LOC645177, RAD54L, PPP2R5C, DHX16,
METTL16, P2RY6, CHST3, SUSD5, NRM, PKHD1L1, LAMA2, COMMD1, METTL24, RBMS1, PAX5, RAP1GAP, MPZ, LCMT2, HDGFL3, ACBD3, HLA-DMB, AQP10, FAM124B, STIM1, CDH8, WRN, PSMB8, CISD1, NOX4,
GRK5, UCP1, HCN4, ABCC13, DOCK5, TF, ZDHHC23, PSMF1, ALPK1, ECSIT, UTS2B, NCAM1, SLIT3, SGK1, TNR, PCMTD1, ITGB1BP1, MON2, ZSCAN29, POLR1H, MUC22, LDLRAD4, RSPH1, KPNA7, POU6F2,
ZMYND11, POLG, RASL10B, LNX2, UBD, TTLL6, LPCAT1, SEC11C, NUAK1, PDK1, TAFA2, CYP4F11, STOX2, EHMT2, ACOXL, SEMA3D, GUCY1A2, C5, COL22A1, HECW2, JARID2, LMOD1, TESMIN, DHX37, KCNIP4,
INSC, PARM1, POLR1HASP, PRKCQ, ADORA2B, OSTF1, LOXHD1, MACF1, USP44, FMN1, HMGXB4, MCC, KSR2, CUX1, ADAM19, CD163, PBX1, LOC100506851, MDGA2, TOP3B, AKR1C3, HMGCLL1, SH2D5, LINC02393, MAML2,
TMEM232, LUZP1, PAPLN, GALM, RING1, DEMA1, RIPOR2, CC2D2A, TH, PCAT4, JHY, CFB, CCDC170, CASQ2, ARSG, PEX13, CYP4F12, CDH23, DYM, ADGRL4, PCYOX1, DAAM1, KRT80, NHERF1, CSF2RB,
NTRK2, NR1I2, TEAD4, ITGA9, PTPRS, CALCR, FER, NAT1, MYT1L, EIF4E3, PLEKHA3, IL40, DPYD, GRIP1, XRCC1, RNF123, HNF1B, KDR, LOC400794, HMCN2, SEC22B, CALN1, HAPLN1, TRIM32, USP10,
CD276, NR3C2, NTRK3, VSTM4, ARNT2, MINDY2, TBC1D9, TTC28-AS1, RORB, ENPP4, RAB20, DAW1, PLOD1, GABRP, VPS4B, EIF4G3, LARGE1, EVC2, ANGPTL4, PPFIA2, FKBP5, LOC284294, GJB2, TTC19, TSC22D1,
BTBD9, ARHGAP44, SH3RF2, HMGA2, ACOT12, PDE4D, SLC13A1, TMEM213, PCDH7, IL5RA, RHOT2, SLC25A21, TAFA5, SDK1, KRT4, LRRC8D, XIRP2, SELP, COBL, KLF7, NR2C1, KIF2B, NLGN1, KCNV1, TRIM10,
MAP3K14, LRBA, PTGDR, CNIH3, ZNF784, SYNPR, SH3GL3, F13A1, GTF2A1L, NOS1AP, LHFPL2, LOC728755, GAL, HLF, SULT1B1, RCSD1, ROR1, ZNF664, NDUFA10, CMTR1, ATP2B2, HSP90AA6P, CELF3, ATP6V0D1, SYNPO2,
TRIM39, CPT2, ZNF182, PLEKHD1, COL6A6, SLC2A8, LOC283038, GAS7, CLIP1, ANKS1B, IPMK, FOXO3, TPGS1, ABCG1, SHPK, ADD1, MTUS1, MYO18B, LRRC4C, CERS6, ADAMTS6, COL4A1, NRIP1, PSD3, HPCAL4,
INAVA, WHR1, PDE3A, DHCR7, LRRC27, ILDR1, HSD17B12, GPX5, ADK, CRB1, PTPRM, CYP19A1, CACNG2, TAB2, GLDC, CUBN, VAMP8, SNRPN, PCDHB7, EXT1, CRADD, MAPKAPK3, KNTC1, NRSN1, ESR2,
ABCB11, ZSWIM6, PRELID2, EFR3A, TSPAN5, UBA3, LEMD1, MTUS2, OSBPL6, PDGFC, BCAR3, ST8SIA2, CRACR2A, SNAPC3, LOC339862, ENPP5, TMEM238, RNF182, SERGEF, SFTA2, SLC31A1, TADA2A, HSD17B14, ZCWPW2, NEBL,
FGGY, RBPMS, FGF7, SLC4A2, MYH11, TBC1D4, ZDHHC7, LGALS3BP, PRR5, LYRM4, MFAP2, HRH2, KCNB2, ZNF83, OR56A4, ARHGAP8, NCS1, LOC100505921, ATP8A1, LGI1, SERPINF1, PCCB, KIF6, NLRP1, TOX,
RORA, C6orf15, TMEM132C, TBC1D22A, SLC6A1, QTGAL, MYOF, FLJ45872, TDRD1, EDNRB, ASPH, SLC44A4, GRIA1, MTMR9LP, PRPSAP1, ATP6V0D2, LOC646762, RBM7, NFIA, NCALD, MTURN, VCL, OTOP1, DOP1B, SLC35F3,
PRKCB, GPR65, ZFAND3, BANK1, ADPRHL1, ATP6V1H, NFKB1, SCARA3, MYO3B, CLRN1-AS1, CNTNAP1, DMD, CDCP1, FREM1, P2RX4, KCNB1, ELMO1, BACE2, UGT2A3, ITGA4, SMPD3, FXYD6, WNK1, POC1B, F2RL1,
IGSF21, SIRAL1, TTLL12, ARHGEF28, IRAG2, FKBP15, CYFIP2, CCSER1, AMPH, ITGA8, TMEM131L, QRICH2, BCL2, EDN1, CDCP2, RAB22A, MYO10, PDZRN3, THPO, AUH, IFT74, TSHZ2, SCCPDH, GALK2, TNS1,
IL10, MAGOH, ADORA3, EDIL3, PLEKHA2, FAM167A, CD247, LGR4, RASGEF1A, TRIM29, AIG1, PDGFB, MUSK, LSM11, USH2A, MIDEAS, AOAH, COL9A1, TGM4, TGM5, PRKAG2, MCM5, STON1-GTF2A1L, JMJD1C, INSR,
EVA1A, NKAIN2, SRI, TSHR, PLPPR5, HTR1E, TNS3, TAP2, MFN2, NXPE4, C4orf54, NCAM2, NRG3, FRMD3, TAFA1, IKBIP, VARS2, TNF, DCLK2, DIP2C, SCG5, CFAP126, B9D2, ADRA1A, LINC00536,
TGFB1, GLP2R, FMOD, UNC79, ETS1, WWP2, GNAS, CFAP44, NPAS2, TRPV6, NKD1, SLC17A1, CDRT4, ITIH5, GALNT10, NKAIN1, GFPT2, CACNB4, SRP72, MMP24, CLCA2, DGKB, CD200, CRYZ, DEFB125,
ATP10B, SLCO1C1, SLC27A2, GP6, MAP2K6, GLCE, YES1, CRTAM, WRNIP1, SEMA5B, WNT3, EFL1, APCDD1, MYO1F, LOC643542, TUB, EPHB6, PPP4R1L, FOXN4, PCDH15

Set: atherosclerosis
A thickening and loss of elasticity of the walls of ARTERIES that occurs with formation of ATHEROSCLEROTIC PLAQUES within the ARTERIAL INTIMA. (Experimental Factor Ontology, EFO_0003914)
Link: http://jjwanglab.org/gwasdb/gwasdb2/gwasdb2/go_trait/HP:0002621
